Organism: Xenopus laevis
Source: Gene Ontology annotations
Aspect: biological process
Evidence codes: IDA direct assay; IMP mutant phenotype; ISS sequence or structural similarity

Genes annotated directly (2):
- pnhd.L (pinhead L homeolog): acts upstream of or within negative effect, IDA (has input akt1.L) PMID:32859582
- chek1.S (checkpoint kinase 1 S homeolog): acts upstream of or within, IMP PMID:10068474

Genes annotated directly: acts upstream of or within, ISS (4):
- akt1.S (AKT serine/threonine kinase 1 S homeolog)
- csnk1a1.L (casein kinase 1 alpha 1 L homeolog)
- dyrk1a.S (dual specificity tyrosine-(Y)-phosphorylation regulated kinase 1A S homeolog)
- limk1.L (LIM domain kinase 1 L homeolog)

Further genes annotated to more specific terms (17):
stk11.L, mos.L, tbk1.L, aurka.S, wee2.L, ulk3.L, fzd7.L, melk.L, mastl.L, ephb1.S, aurka.L, stk10.S, igf1r.S, atr.L, insr.L, nlk.2.S, ccdc88c.L

GO term: protein phosphorylation
The process of introducing a phosphate group on to a protein.
Identifier: GO:0006468
Synonyms: protein amino acid phosphorylation
Parent terms: is a phosphorylation; is a protein modification process
Child terms with annotated genes: JUN phosphorylation (2); peptidyl-serine phosphorylation (5); peptidyl-threonine phosphorylation (3); peptidyl-tyrosine phosphorylation (2); protein autophosphorylation (12)
